mucinous cystadenocarcinoma
Caenorhabditis elegans, Alliance of Genome Resources disease annotations

A cystadenocarcinoma that derives from epithelial cells originating in glandular tissue, with a capsulated structure and mucus-producing cells.

Identifier: DOID:3603
Synonyms: mucinous cystadenocarcinomas; pseudomucinous cystadenocarcinoma
Parent terms: is a cystadenocarcinoma
Evidence codes: IEA electronic annotation

Associated genes (2):
- fshr-1 (G-protein coupled receptors family 1 profile domain-containing protein): marker via orthology, IEA based on LHCGR (Hsa)
- sgk-1 (Serine/threonine-protein kinase sgk-1): marker via orthology, IEA based on SGK1 (Hsa)
